microRNA set: sleep
Species: Homo sapiens
Database: miEAA, miRPathDB GO Biological process mature

microRNAs (2):
hsa-miR-6731-5p, hsa-miR-8085
